cortical microtubule cytoskeleton
Macaca mulatta, Gene Ontology annotations

The portion of the microtubule cytoskeleton that lies just beneath the plasma membrane.

Identifier: GO:0030981
Parent terms: is a cortical cytoskeleton; part of microtubule cytoskeleton
Child terms with annotated genes: cortical microtubule (1)
Aspect: cellular component
Evidence codes: IEA electronic annotation

Genes annotated directly (3):
- CLASP1 (cytoplasmic linker associated protein 1): located in, IEA
- CLASP2 (cytoplasmic linker associated protein 2): located in, IEA
- MAPRE1 (microtubule associated protein RP/EB family member 1): located in, IEA

Further genes annotated to more specific terms (1):
- NUMA1 (nuclear mitotic apparatus protein 1)
